# heparin proteoglycan catabolic process

Organism: Canis lupus familiaris
Source: Gene Ontology annotations
Aspect: biological process
Evidence codes: IEA electronic annotation

The chemical reactions and pathways resulting in the breakdown of heparin proteoglycans, which consist of a core protein linked to a heparin glycosaminoglycan. The heparin chain is composed of the repeating disaccharide unit beta-(1,4)-N-acetyl-D-glucosamine-alpha-(1,4)-hexuronic acid, the former being either sulfated or deacetylated on its amino group as well as sulfated on one of its hydroxyl groups and the latter being a mixture of sulfated and nonsulfated D-glucuronic and L-iduronic acids. Heparin is similar to heparan sulfate but it contains more N-sulfate and O-sulfate groups.

Genes annotated directly (1):
- IDUA (alpha-L-iduronidase): involved in, IEA

Identifier: GO:0030211
Synonyms: heparin breakdown; heparin catabolism; heparin degradation
Parent terms: is a proteoglycan catabolic process; is a heparin proteoglycan metabolic process
